Organism: Canis lupus familiaris
Source: Gene Ontology annotations
Aspect: biological process
Evidence codes: IBA biological aspect of ancestor; IEA electronic annotation

Genes annotated directly (1):
- ATP7A (ATPase copper transporting alpha): involved in, IBA; IEA

Genes annotated directly: involved in, IEA (4):
- ANKRD9 (ankyrin repeat domain 9)
- ATP7B (ATPase copper transporting beta)
- CCDC22 (coiled-coil domain containing 22)
- PRND (prion like protein doppel)

GO term: intracellular copper ion homeostasis
A homeostatic process involved in the maintenance of a steady state level of copper ions within a cell.
Identifier: GO:0006878
Synonyms: cellular copper ion homeostasis
Parent terms: is a intracellular monoatomic cation homeostasis; is a copper ion homeostasis
